ATXN8OS (ATXN8 opposite strand lncRNA)
Homo sapiens, LncTarD

Negatively regulated targets (1):
- MIR204 (microRNA 204): Breast cancer, sponge, cell proliferation(+);cell viability(+);cell invasion(+); PMID 31173245
